Organism: Rattus norvegicus
Source: Alliance of Genome Resources disease annotations
Evidence codes: IAGP association of genotype and phenotype; IDA direct assay; IEA electronic annotation; IEP expression pattern; IMP mutant phenotype

Associated genes (67):
- Pecam1 (platelet and endothelial cell adhesion molecule 1): implicated via orthology, IEA based on PECAM1 (Hsa)
- Pik3cb (phosphatidylinositol-4,5-bisphosphate 3-kinase, catalytic subunit beta): implicated, IMP PMID:15834429
- Mmp1b (matrix metallopeptidase 1b (interstitial collagenase)): implicated via orthology, IEA based on MMP1 (Hsa)
- Hrg (histidine-rich glycoprotein): implicated via orthology, IEA based on HRG (Hsa)
- Serpine1 (serpin family E member 1): implicated, IMP PMID:9535178 | implicated via orthology, IEA based on SERPINE1 (Hsa) | marker via orthology, IEA based on SERPINE1 (Hsa) | marker, IEP PMID:26535698; IEP PMID:26857113
- Mmp9 (matrix metallopeptidase 9): implicated via orthology, IEA based on MMP9 (Hsa) | marker, IEP PMID:27020817
- F5 (coagulation factor V): implicated via orthology, IEA based on F5 (Hsa)
- Vwf (von Willebrand factor): implicated, IMP PMID:9504130
- Mmp3 (matrix metallopeptidase 3): implicated via orthology, IEA based on MMP3 (Hsa) | marker, IEP PMID:20515599
- Itgam (integrin subunit alpha M): marker via orthology, IEA based on ITGAM (Hsa)
- Serpinc1 (serpin family C member 1): implicated, IDA PMID:17293494 | implicated via orthology, IEA based on SERPINC1 (Hsa)
- Adamts13 (ADAM metallopeptidase with thrombospondin type 1 motif, 13): implicated, IDA PMID:21095090
- Vcam1 (vascular cell adhesion molecule 1): marker, IEP PMID:23199547
- F8 (coagulation factor VIII): implicated via orthology, IEA based on F8 (Hsa)
- Mbl2 (mannose binding lectin 2): implicated via orthology, IEA based on MBL2 (Hsa)
- Tfpi (tissue factor pathway inhibitor): implicated via orthology, IEA based on TFPI (Hsa)
- Itga2 (integrin subunit alpha 2): implicated via orthology, IEA based on ITGA2 (Hsa)
- Ace2 (angiotensin converting enzyme 2): implicated, IDA PMID:20111697
- Itgb3 (integrin subunit beta 3): implicated via orthology, IEA based on ITGB3 (Hsa)
- Pf4 (platelet factor 4): marker via orthology, IEA based on PF4 (Hsa)
- Proc (protein C, inactivator of coagulation factors Va and VIIIa): implicated via orthology, IEA based on PROC (Hsa)
- Fcgr2a (Fc gamma receptor 2A): implicated via orthology, IEA based on FCGR2A (Hsa)
- Pros1 (protein S): implicated via orthology, IEA based on PROS1 (Hsa)
- Il1b (interleukin 1 beta): marker, IEP PMID:17651586
- F3 (coagulation factor III, tissue factor): marker, IEP PMID:23833374; IEP PMID:27020817 | marker via orthology, IEA based on F3 (Hsa)
- F11 (coagulation factor XI): implicated via orthology, IEA based on F11 (Hsa)
- Fn1 (fibronectin 1): implicated, IMP PMID:9504130
- P2ry12 (purinergic receptor P2Y12): implicated, IMP PMID:19692114
- Il1a (interleukin 1 alpha): marker, IEP PMID:17651586
- Nos3 (nitric oxide synthase 3): implicated via orthology, IEA based on NOS3 (Hsa)
- Habp2 (hyaluronan binding protein 2): implicated via orthology, IEA based on HABP2 (Hsa)
- Mmp1 (matrix metallopeptidase 1): implicated via orthology, IEA based on MMP1 (Hsa)
- Fgb (fibrinogen beta chain): implicated via orthology, IEA based on FGB (Hsa)
- Apoh (apolipoprotein H): implicated, IDA PMID:24642748
- Cxcl6 (C-X-C motif chemokine ligand 6): marker, IEP PMID:7749835
- Comt (catechol-O-methyltransferase): implicated via orthology, IEA based on COMT (Hsa)
- Cd40lg (CD40 ligand): implicated, IDA PMID:27085896 | marker via orthology, IEA based on CD40LG (Hsa)
- Ccl2 (C-C motif chemokine ligand 2): marker via orthology, IEA based on CCL2 (Hsa) | marker, IEP PMID:18167211
- Il1rn (interleukin 1 receptor antagonist): implicated via orthology, IEA based on IL1RN (Hsa)
- F2 (coagulation factor II, thrombin): implicated, IDA PMID:22402172; IMP PMID:23535565 | implicated via orthology, IEA based on F2 (Hsa) | marker, IEP PMID:17293494
- Ppbp (pro-platelet basic protein): marker via orthology, IEA based on PPBP (Hsa)
- Xdh (xanthine dehydrogenase): implicated, IMP PMID:26374946
- Ccl12 (C-C motif chemokine ligand 12): marker via orthology, IEA based on CCL2 (Hsa)
- Fga (fibrinogen alpha chain): marker, IEP PMID:23199547 | implicated via orthology, IEA based on FGA (Hsa)
- F12 (coagulation factor XII): implicated via orthology, IEA based on F12 (Hsa)
- Gp6 (glycoprotein 6): implicated, IMP PMID:17322098 | marker via orthology, IEA based on GP6 (Hsa)
- Il10 (interleukin 10): implicated via orthology, IEA based on IL10 (Hsa)
- Il6 (interleukin 6): marker, IEP PMID:23833374
- F7 (coagulation factor VII): implicated via orthology, IEA based on F7 (Hsa) | implicated, IMP PMID:12714830; IMP PMID:16378835
- Serpina5 (serpin family A member 5): marker via orthology, IEA based on SERPINA5 (Hsa)
- Vtn (vitronectin): implicated via orthology, IEA based on VTN (Hsa)
- Tbxa2r (thromboxane A2 receptor): implicated, IMP PMID:7848332
- Plau (plasminogen activator, urokinase): marker, IEP PMID:20016209
- Gsn (gelsolin): implicated via orthology, IEA based on GSN (Hsa)
- Jak2 (Janus kinase 2): implicated, IAGP PMID:22467227 | implicated via orthology, IEA based on JAK2 (Hsa)
- Serpinf1 (serpin family F member 1): implicated via orthology, IEA based on SERPINF1 (Hsa)
- Fcgr2al1 (Fc gamma receptor 2A like 1): implicated via orthology, IEA based on FCGR2A (Hsa)
- Tbxas1 (thromboxane A synthase 1): implicated, IDA PMID:12384182
- Mthfr (methylenetetrahydrofolate reductase): implicated via orthology, IEA based on MTHFR (Hsa)
- Plat (plasminogen activator, tissue type): implicated via orthology, IEA based on PLAT (Hsa)
- F13a1 (coagulation factor XIII A1 chain): implicated via orthology, IEA based on F13A1 (Hsa)
- Hif1a (hypoxia inducible factor 1 subunit alpha): marker, IEP PMID:22351094
- Hp (haptoglobin): marker via orthology, IEA based on HP (Hsa)
- Hrgl1 (histidine-rich glycoprotein like 1): implicated via orthology, IEA based on HRG (Hsa)
- Mmp2 (matrix metallopeptidase 2): implicated, IDA PMID:16171603 | marker, IEP PMID:20515599
- Il18 (interleukin 18): marker, IEP PMID:22318348
- C5ar1 (complement C5a receptor 1): implicated, IMP PMID:11422211

Further genes annotated to more specific terms (27):
- Apoa1 (apolipoprotein A1)
- Aqp1 (aquaporin 1)
- Aqp4 (aquaporin 4)
- Crp (C-reactive protein)
- Fgf2 (fibroblast growth factor 2)
- Gpx3 (glutathione peroxidase 3)
- H2-m10.6l (histocompatibility 2, M region locus 10.6 like)
- Igf1r (insulin-like growth factor 1 receptor)
- Kcnj10 (potassium inwardly-rectifying channel, subfamily J, member 10)
- Kl (Klotho)
- Mir223 (microRNA 223)
- Nrp1 (neuropilin 1)
- Pon1 (paraoxonase 1)
- RT1-A1 (RT1 class Ia, locus A1)
- RT1-A2 (RT1 class Ia, locus A2)
- RT1-CE1 (RT1 class I, locus1)
- RT1-CE11 (RT1 class I, locus CE11)
- RT1-CE14 (RT1 class I, locus CE14)
- RT1-CE16 (RT1 class I, locus CE16)
- RT1-CE2 (RT1 class I, locus CE2)
- RT1-M10-ps4 (RT1 class I, locus M10, pseudogene 4)
- RT1-M2 (RT1 class Ib, locus M2)
- RT1-S3 (RT1 class Ib, locus S3)
- Serpind1 (serpin family D member 1)
- Thbd (thrombomodulin)
- Vegfa (vascular endothelial growth factor A)
- Vegfb (vascular endothelial growth factor B)

Disease: thrombosis
A vascular disease caused by the formation of a blood clot inside a blood vessel, obstructing the flow of blood through the circulatory system.
Identifier: DOID:0060903
Synonyms: Blood Clot; Blood Clots; Thromboses; Thrombus
Parent terms: is a vascular disease; is a Embolism and Thrombosis
Child terms with annotated genes: heparin cofactor II deficiency (1); coronary thrombosis (1); Venous Thrombosis (34); Intracranial Embolism and Thrombosis (4)
